GO term: thorax and anterior abdomen determination
Species: Rattus norvegicus
Database: Gene Ontology annotations
Description: Specification of the central (trunk) regions of the embryo by the gap genes; exemplified in insects by the actions of the Kruppel gene product.
Identifier: GO:0007356
Parent terms: is a anterior/posterior pattern specification; part of zygotic determination of anterior/posterior axis, embryo
Aspect: biological process
Evidence codes: IEA electronic annotation; ISO sequence orthology; ISS sequence or structural similarity

Genes annotated directly (5):
- Tifab (TIFA inhibitor): involved in, ISO
- Wt1 (WT1 transcription factor): involved in, ISS; ISO
- Neurog1 (neurogenin 1): involved in, IEA; ISO
- LOC100360522 (ribosomal protein P1-like): involved in, IEA
- Rplp1 (ribosomal protein lateral stalk subunit P1): involved in, IEA
